# Arf family mediated signaling pathway

Organism: Homo sapiens
Source: Rat Genome Database Pathway Ontology annotations
Evidence codes: EXP inferred from experiment; ISO sequence orthology; TAS traceable author statement

Arf family mediated signaling pathways are involved in the regulation of intracellular vesicle trafficking. In particular they appear to control early events such as vesicle budding.

Genes annotated directly (2):
- ARL6 (ARF like GTPase 6): TAS PMID:15314642
- GIT1 (GIT ArfGAP 1): ISO PMID:9826657

Genes annotated directly: EXP from PID (19):
- COPA (coat protein complex I subunit alpha)
- PLD2 (phospholipase D2)
- USO1 (USO1 vesicle transport factor)
- ARFGAP1 (ARF GTPase activating protein 1)
- GGA3 (golgi associated, gamma adaptin ear containing, ARF binding protein 3)
- GOSR2 (golgi SNAP receptor complex member 2)
- AP2A1 (adaptor related protein complex 2 subunit alpha 1)
- GBF1 (golgi brefeldin A resistant guanine nucleotide exchange factor 1)
- ARF1 (ARF GTPase 1)
- AP2M1 (adaptor related protein complex 2 subunit mu 1)
- RAC1 (Rac family small GTPase 1)
- CYTH2 (cytohesin 2)
- PIP5K1A (phosphatidylinositol-4-phosphate 5-kinase type 1 alpha)
- CLTA (clathrin light chain A)
- CLTB (clathrin light chain B)
- KDELR1 (KDEL endoplasmic reticulum protein retention receptor 1)
- ASAP1 (ArfGAP with SH3 domain, ankyrin repeat and PH domain 1)
- ARFIP2 (ARF interacting protein 2)
- CD4 (CD4 molecule)

Identifier: PW:0000387
Parent terms: is a Ras superfamily mediated signaling pathway
